Set: Non-progressive cerebellar ataxia with intellectual disability ORPHA:314647
Species: Homo sapiens
Database: Enrichr library Orphanet Augmented 2021
Set type: genes associated with a disease
Resource: http://www.orphadata.org/

Genes (101):
ZCCHC17 NCAN KIF1A SLC6A1 DUSP26 SULT4A1 CCDC177 DLGAP2 SLC35F1 SCRT1 CLVS2 GRIA4 CACNA1B NXPH1 SPHKAP CADM2 CA10 RALYL SCN3B CAMTA1 GRM5 RAB3C KCNC2 ZNF536 TMEM196
NRXN1 ADGRA1 GRM3 GABBR2 TCEAL2 SRRM4 STMN4 UNC79 GABRA1 AMER2 TCEAL5 TCEAL6 NSG2 LRRC4C TMEM179 CELF5 GET1 SNCB NKAIN2 GABRG2 NOL4 DYNC1I1 RBFOX1 PPFIA2 GRIA2
CAMK2B KCNQ2 FGF12 ZDHHC22 DPP6 SLC17A6 PAK5 ATP1B2 ELAVL4 SLC8A2 ASTN1 GAP43 GABRG1 SNAP25 RAB6B HTR5A CTNNA2 NAPB OPCML VSTM2B CRHR1 ELAVL3 OLFM3 RIT2 SH3GL2
SYNPR ACTL6B ATP2B3 ST8SIA3 SLITRK3 GPM6A CDH20 ADCYAP1R1 LRRC3B SLITRK1 ERC2 HPCA GRID2 GAD2 MMD2 CELF4 STMN2 PHYHIPL SLC12A5 SLITRK2 KCNC1 CTNND2 ANKS1B SYT4 LRRTM3
SNAP91
